catecholaminergic polymorphic ventricular tachycardia
Mus musculus, Alliance of Genome Resources disease annotations

A heart conduction disease characterized by adrenergically induced ventricular tachycardia manifesting as syncope and sudden death during exercise, stress or catecholamine infusion without the presence of structural cardiac abnormalities.

Identifier: DOID:0060674
Synonyms: bidirectional tachycardia induced by catecholamines; catecholamine-induced polymorphic ventricular tachycardia
Parent terms: is a monogenic disease; is a heart conduction disease; is a Ventricular Tachycardia
Child terms with annotated genes: catecholaminergic polymorphic ventricular tachycardia 1 (1); catecholaminergic polymorphic ventricular tachycardia 2 (1); catecholaminergic polymorphic ventricular tachycardia 3 (1); catecholaminergic polymorphic ventricular tachycardia 4 (1); catecholaminergic polymorphic ventricular tachycardia 5 (1); long QT syndrome 16 (1)
Evidence codes: IEA electronic annotation; TAS traceable author statement

Associated genes (2):
- Trdn (triadin): implicated via orthology, IEA based on TRDN (Hsa)
- Fkbp1b (FK506 binding protein 1b): implicated, TAS (Fkbp1b<tm1Amks>) PMID:12837242

Further genes annotated to more specific terms (5):
Ryr2, Tecrl, Calm3, Casq2, Calm1
